Organism: Homo sapiens
Source: DisGeNET, all sources
Class: Disease or Syndrome

Score 0.1 to 0.3 (6):
CYP21A2, CYP11B1, CYP17A1, HSD3B2, POR, STAR

Score below 0.1, mostly text-mined (10):
ACADVL ATP7B HADHA SERPINA1 PROP1 VWF TGM5 SCO2 OTOA EYS

Disease: Adrenogenital Syndrome
UMLS: C0302280
